microRNA set: Fibromatosis, Aggressive
Species: Homo sapiens
Database: miEAA, HMDD precursor

microRNAs (2):
hsa-mir-21, hsa-mir-197
